Organism: Homo sapiens
Source: Enrichr library TRANSFAC and JASPAR PWMs
Set type: genes with a predicted binding motif of a transcription factor near the promoter
Resource: http://jaspar.genereg.net/html/DOWNLOAD/

Genes (1349):
SEPTIN11 SEPTIN5 A1BG AADACL3 AANAT ABCA2 ABCC8 ABCD1 ABCF3 ABHD11 ABHD18 ABR ABTB1 ACBD3 ACBD4 ACE ACKR1 ACOT6 ACOT7 ACSBG2 ACSS2 ACTB ACTN1 ADAMTS10 ADAMTS4
ADAMTSL5 ADARB1 ADCY2 ADCY4 ADGRA2 ADGRB1 ADGRG1 ADISSP ADM5 ADRA1A ADSS1 AFMID AGAP11 AGAP5 AGFG2 AGPAT2 AHCYL1 AIF1L AIFM3 AIPL1 AK4 AKT1 ALDH18A1 ALDH3B1 ALDH4A1
ALG12 ALOX15 ALPP ALS2CL ALYREF AMH AMIGO3 AMN ANKIB1 ANKRD30A ANKRD9 ANO9 AP1G2 AP3B2 APOBEC3A APOBEC3F APOBEC3G APOBR APOC1 APOC2 AQP3 ARAP1 ARHGAP21 ARHGAP27 ARHGEF15
ARHGEF25 ARHGEF37 ARID3A ARRB1 ARRDC2 ART5 ASB2 ASCL2 ASGR2 ASH1L ASH2L ASIC4 ASMTL ASPDH ASPHD1 ASPHD2 ATAD3B ATF5 ATG7 ATP1B2 ATP2A3 ATP2B2 ATP2C2 ATP5MF ATP5MF-PTCD1
ATP6V0A4 ATP8B2 ATP8B3 AVPR2 B3GNT9 B4GALNT4 BABAM1 BACC1 BAGE BAGE2 BAGE3 BAGE4 BAGE5 BAK1 BANP BBLN BCAP29 BCAP31 BCAR1 BCL2 BCL2L12 BCL3 BDNF BEGAIN BET1L
BEX3 BHLHA15 BHLHE23 BICDL2 BIRC7 BMP7 BOLA2 BOLA2B BRF1 BROX BSG C10orf105 C10orf95 C11orf21 C11orf68 C14orf93 C17orf107 C1orf94 C1QC C1QL1 C2 C2CD4C C2orf81 C3orf18 C5orf47
C6orf62 C8orf58 C9 CA11 CA4 CA7 CABP4 CACNA1G CACNA2D3 CACNA2D4 CACNG8 CALHM1 CALM3 CALML6 CANT1 CAPN5 CAPS CARD11 CARHSP1 CARMIL2 CASP9 CAVIN1 CBFA2T3 CBS CCDC102A
CCDC117 CCDC120 CCDC136 CCDC137 CCDC185 CCDC28B CCDC38 CCDC42 CCDC57 CCDC87 CCL25 CCND2 CCT4 CD160 CD177 CD3G CD47 CD53 CD55 CD72 CDC25B CDC37 CDH11 CDH15 CDHR5
CDK10 CDKL5 CDKN2A CDSN CDYL CEACAM16 CEACAM5 CEBPB CEL CELA3B CELF6 CEND1 CENPI CEP170B CEP89 CERS2 CES2 CFAP20DC CFAP46 CHAD CHCHD10 CHD3 CHID1 CHMP2A CHRND
CHST1 CHST5 CHTF18 CIAO3 CIBAR2 CILP2 CLCF1 CLDN14 CLDN4 CLDN5 CLDN7 CLDN9 CLHC1 CLIC3 CLK1 CLK2 CLK3 CLN3 CLPSL2 CMIP CMTM4 CNIH3 CNOT12 CNTNAP1 CNTROB
COG2 COL11A2 COL14A1 COL16A1 COL20A1 COL4A3 COL5A3 COL6A2 COL9A3 COQ6 CORO2A CORO6 CORO7 CORO7-PAM16 COX19 CPLX1 CPLX3 CPNE8 CPT1B CRABP2 CRACR2B CRB2 CRIP2 CRTAC1 CRYAB
CRYBB1 CSH1 CSHL1 CSMD2 CSRNP1 CSTB CTAG1A CTAG1B CTCFL CTDSP1 CTIF CTSB CTSH CTSW CTXN1 CUEDC1 CUX1 CXCL12 CXCR4 CXXC4 CYB5R3 CYBA CYP1A1 CYP1B1 CYP2D6
CYP2F1 CYP2W1 DAG1 DALRD3 DBN1 DBNDD1 DBNDD2 DDAH2 DDOST DDRGK1 DDT DEF6 DEF8 DENND1A DENND1C DENND2C DERL3 DGCR6 DHRSX DHX58 DIP2C DIRAS1 DISP2 DKK3 DLL4
DMKN DMPK DMTN DMWD DNAJB8 DNAJC16 DNAJC5 DNASE1L1 DNASE1L2 DNHD1 DNMT3A DNMT3L DOC2A DOCK11 DOK7 DPP9 DRD5 DUOX2 DUSP9 DUX4 DUX4L2 DUX4L3 DUX4L4 DUX4L5 DUX4L6
DUX4L7 DUX4L8 DVL2 E2F4 EEF1A2 EFNA4 EGFL7 EGFL8 EGR3 EIF2D ELAVL3 ELMO3 ELOC ELOVL6 ELP5 EMX1 ENG ENPP7 ENTREP3 EOLA1 EPHA10 EPHA8 EPHB1 EPHB2 EPHX1
EPPK1 EPS8L2 EPX ERICH4 ESPN ESPNL ESRRA EXOC3L1 EXOC3L4 EXOSC10 EXOSC4 F10 F8A1 FAAP20 FABP3 FAIM2 FAM110B FAM178B FAM50A FAM53A FAM78A FAM89A FASTKD1 FBLIM1 FBLN2
FBN3 FBRS FBXL16 FBXL6 FBXL8 FBXO17 FBXO47 FBXO6 FCER2 FCGBP FCHSD2 FDFT1 FDX2 FES FGF17 FGF4 FGF8 FGFBP2 FGFR3 FHL1 FHL3 FHOD3 FIMP1 FKBP10 FKBP11
FKBP2 FKBP5 FLI1 FLRT1 FNBP1 FNDC11 FNDC5 FOLR1 FOLR3 FOXA2 FOXH1 FOXL1 FOXN1 FOXN3 FOXO1 FSCN1 FTH1 FXR2 FXYD5 FXYD7 FZD9 GABRB3 GADD45B GAL3ST2 GALK1
GALNT18 GALNT9 GAREM2 GARIN1A GATD1 GCAT GCGR GDI1 GDPD3 GGN GGT1 GGT5 GH1 GH2 GHSR GIGYF1 GINS4 GIPC3 GJA4 GJC2 GLP1R GMEB2 GNA15 GNAI2 GNB1
GNG13 GOLGA7B GPANK1 GPATCH1 GPC1 GPIHBP1 GPKOW GPR146 GPR173 GPR20 GPR35 GPRC5C GPS1 GPS2 GPSM1 GRAMD1A GRAMD2A GRB7 GRIK5 GRINA GSDMA GSDMB GSDMD GSE1 GTF2I
GTF2IRD1 HAGHL HAUS7 HBA1 HBA2 HDAC10 HDLBP HELZ2 HES2 HGC6.3 HGFAC HIF3A HMGA1 HMGN2 HMOX2 HOMER3 HOXA10 HOXA11 HOXA7 HOXB7 HOXC13 HOXD3 HPCA HPCAL1 HRAS
HRH1 HRH3 HSBP1L1 HSD3B7 HSF1 HSPA1L HSPB2 HSPB7 HTR1F HYAL3 HYPK ICAM3 ICAM5 IFI30 IFITM5 IFT25 IGF2BP2 IGFALS IL12RB1 IL17B IL17RC IL3RA IL4 IL40 IL4I1
IMPDH1 INAFM1 INF2 INHBE INPP5D INSL3 IPO13 IRF5 IRF7 IRF9 IRX3 ITGB2 ITIH5 ITPA ITSN2 JADE2 JAG2 JMJD7 JMJD7-PLA2G4B JMJD8 JPT1 JUN JUND KANK2 KANK3
KCND1 KCND3 KCNH2 KCNH5 KCNH7 KCNK4 KCNK7 KCNK9 KCNN1 KCNN2 KCNQ1 KCNT1 KCP KCTD11 KDELR3 KDM4E KHSRP KIF12 KISS1 KLF10 KLF12 KLF17 KLHL26 KLHL40 KLK13
KLK15 KNDC1 KRT14 KRT16 KRT17 KRT79 KRT80 KRTCAP2 LAG3 LAMA5 LAMB3 LAPTM4B LARP1B LAT LCAT LCK LCN10 LCN12 LCN6 LCN8 LCNL1 LCTL LENEP LEPR LFNG
LGALS1 LGALS7 LGALS7B LGR4 LIG4 LIM2 LIMK1 LIMS2 LIN28A LINC00482 LINC01565 LINC02875 LINC02908 LINC03040 LINGO3 LIPE LMTK1 LOC100288797 LOC100533997 LOC389333 LOC390940 LOC401052 LOC402778 LOC441869 LOC643596
LOC645781 LPAR2 LPIN1 LRFN4 LRRC25 LRRC26 LRRC32 LRRC37A3 LRRC37B LRRC42 LRRC56 LRRC73 LRRC75A LRRC8E LSM5 LSM7 LSP1 LSS LTB4R LTC4S LTK LY6D LY6E LYL1 LYNX1
LYPD2 LYPD6B LZTS2 MAB21L4 MAD2L2 MADCAM1 MAFG MAG MAGEA1 MAGEA10 MAGEA4 MAGEA5P MAMDC4 MAMSTR MAP2K2 MAP2K3 MAP3K14 MAP7D1 MAPK11 MAPK12 MAPK13 MAPK15 MAPK9 MARCKSL1 MARVELD3
MATK MATN4 MAZ MB MBLAC1 MC5R MCAM MCRIP1 MDK MED16 MED29 MEMO1 METRN METRNL MFSD6L MGAT1 MGAT4B MIA MICALL1 MICOS13 MIDN MIEN1 MIOX MIR1-1HG MIR9-1HG
MIS12 MISP MKNK2 MLLT11 MLXIPL MMD2 MMGT1 MMP11 MMRN2 MNMIP1 MOB2 MOB3C MOCOS MOGAT3 MPG MPO MPST MRGPRF MROH1 MROH6 MRPL18 MRPL28 MRPL38 MSI1 MSI2
MSRB1 MTA1 MTDH MTMR11 MTX1 MUC1 MUC5B MUC6 MUM1 MXI1 MXRA5 MXRA8 MYEOV MYH6 MYL5 MYO1C MYPOP NAA80 NAP1L5 NAPRT NAT16 NAXD NCAPH NCAPH2 NDRG2
NDST1 NDUFA12 NDUFAF3 NDUFS2 NECAB2 NECTIN4 NEK6 NELFB NETO1 NEU4 NFIB NFKBIL1 NFX1 NGEF NHERF2 NKD2 NKIRAS1 NKX2-2 NLGN2 NLRC3 NOG NOL3 NOXO1 NPDC1 NPTXR
NR1D1 NR1H3 NR3C1 NR4A1 NR4A2 NR6A1 NRCAM NRG3 NRN1L NRTN NSD1 NSFL1C NTF3 NTN3 NTNG2 NTRK3 NUDT14 NUDT16L1 NUDT18 NUMBL NUP62 NXPH3 NYX OLFM2 OLIG3
ONECUT1 OPRL1 ORAI3 OTOF OTX2 OXT P2RX1 P2RY8 P3H3 P4HB PABPC1L2A PABPC1L2B PACSIN1 PADI2 PAK6 PANK4 PAPLN PAQR4 PAQR5 PARP10 PASD1 PCBP4 PCGF3 PCOLCE PCP2
PDCD1 PDCD5 PDCD7 PDE2A PDE6B PDIA2 PDK3 PDLIM2 PDZD7 PEAK3 PEX39 PFAS PFKL PHACTR3 PHF1 PHF2 PHLDB1 PHLDB3 PHOSPHO1 PHPT1 PHYHD1 PIANP PIDD1 PILRA PILRB
PIP5KL1 PITPNA PITPNM1 PKP3 PLA2G4D PLCB4 PLCD3 PLCH2 PLEC PLEKHD1 PLEKHF1 PLEKHG5 PLEKHG6 PLEKHN1 PLOD1 PLTP PLXNA4 PLXNB2 PNKD PNMA5 PNMT PNPLA6 PODNL1 POLD4 POLR2A
POLR2L POTEA POTEF POU5F1 PPARG PPL PPP1CA PPP1R1B PPP2R2C PPP4C PPT2 PRAF2 PRAMEF20 PRAP1 PRDM11 PRICKLE3 PRKAG1 PRKAG2 PRKAR1B PRKD2 PROC PRODH PRODH2 PRPF40A PRR15L
PRR7 PRRT1 PRSS22 PRSS23 PRSS33 PRSS36 PRSS56 PRSS57 PRX PSCA PSD4 PSTPIP1 PTGDR2 PTGDS PTGER1 PTGIR PTGIS PTK6 PTMS PTPA PTPRA PTPRCAP PTPRN2 PTPRT PTRH1
PURA PUS1 PWWP2B PXN PYCR1 PYCR3 PYM1 QTGAL RAB21 RAB3IL1 RAB40B RAB5C RADIL RAMP1 RAMP3 RAPGEF3 RARA RASA4 RASAL1 RASGEF1A RASGRP2 RASL11A RBM4 RBP5 RBX1
RCOR2 RDH5 RDH8 REEP2 RENBP RESF1 RETN RFPL2 RFPL3 RHBDF1 RHOA RHOBTB2 RHOT2 RHOV RHOXF1 RIBC2 RIMS2 RIMS3 RING1 RIPOR1 RIPPLY3 RNASEH2A RNF152 RNF212 ROBO3
RORC RPH3A RPL7A RPL8 RPS6KA4 RPS6KL1 RRAD RRAGD RRP36 RSPH6A RTN4R RUFY4 RUNDC3A RUNX3 RXRA S100A13 S100A16 S100A5 S1PR5 SAC3D1 SACK1C SACK1H SAP25 SARDH SART1
SATB2 SAXO5 SBNO2 SBSN SCAP SCARF2 SCN4A SCN9A SCNN1D SCO2 SCUBE2 SEC14L1 SEL1L3 SELENON SELENOT SELENOW SELPLG SEMA3B SEMA4C SEMA4D SERF2 SERHL2 SERINC2 SERPINA12 SERPINF2
SETD5 SF3B6 SFTPB SFXN3 SH2B2 SH2D3A SH3BP2 SH3KBP1 SHANK1 SHC1 SHISAL1 SHKBP1 SHROOM1 SIGIRR SIGLEC10 SIGLEC11 SIGLEC7 SIGLEC9 SIMC1 SIX5 SKIL SLC12A4 SLC12A7 SLC13A2 SLC16A13
SLC16A3 SLC17A7 SLC1A7 SLC25A22 SLC25A25 SLC25A34 SLC25A41 SLC25A45 SLC27A5 SLC29A1 SLC29A4 SLC2A11 SLC2A4RG SLC33A2 SLC34A3 SLC35G3 SLC35G5 SLC35G6 SLC38A3 SLC39A4 SLC39A5 SLC44A4 SLC5A5 SLC61A1 SLC6A17
SLC6A8 SLC75A1 SLC8A2 SLC9A3 SLURP1 SMAP2 SMARCA4 SMG1 SNAI1 SNAI3 SNAP25 SNCG SNRNP40 SNRPA SOD3 SOHLH1 SOX10 SOX8 SPACA3 SPATA2L SPATC1L SPEG SPEM2 SPI1 SPMAP2
SPMIP5 SPMIP6 SPN SPON2 SPRED2 SPRED3 SPRY4 SRCAP SRMS SRPK3 SRRM2 SSBP4 SSH3 SSTR5 STAB1 STARD7 STAT5A STAT6 STEAP3 STH STK16 STMN3 STMN4 STON1 STON1-GTF2A1L
STPG1 STRN4 STUB1 STX1B SULT1B1 SUPT16H SUSD3 SVIL SYBU SYN1 SYN3 SYNC SYNCRIP SYNGR1 SYNGR2 SYNGR3 SYT2 SYTL1 SZT2 TAB2 TAFA5 TANGO2 TAPBP TAPBPL TBC1D10C
TBKBP1 TBL1X TCERG1L TCIRG1 TCN2 TEDC1 TEKT4 TEKTIP1 TEX28 TEX35 TFAP2A TFR2 TGFA TGFB1 TGFB1I1 TGIF2 TGIF2-RAB5IF TGM1 TH THBD THRA TIMM29 TIMP1 TIMP2 TKTL1
TLCD2 TLCD3B TLE1 TLE4 TLE5 TMED3 TMED6 TMEM102 TMEM132E TMEM145 TMEM14C TMEM160 TMEM175 TMEM176B TMEM184A TMEM214 TMEM235 TMEM250 TMEM38A TMEM52 TMEM80 TMEM86B TMEM92 TNFAIP2 TNFRSF10B
TNFRSF14 TNFRSF18 TNFRSF25 TNFRSF4 TNFRSF6B TNFRSF8 TNK2 TNNI2 TNNT3 TNXB TOMM40 TP73 TPM2 TPSAB1 TPSB2 TPSD1 TPSG1 TPST1 TRAP1 TRAPPC2L TRAPPC5 TREH TRIB1 TRIM11 TRIM17
TRIM60 TRIM65 TRNP1 TRPT1 TRPV2 TRRAP TSPAN17 TSPAN32 TSPAN4 TSPO2 TSPY1 TSPY3 TST TTC7B TTLL10 TTLL2 TTYH1 TUBB1 TUBB2A TUBB2B TUBB3 TUBB4A TUBGCP2 TUBGCP5 TUBGCP6
TVP23A TYROBP UBASH3A UBE2J2 UBQLNL UBXN1 UBXN10 UBXN6 UCKL1 UNC13D UNC5A UNC93B1 UPK2 UPK3BL1 USE1 USP16 USP20 USP27X USP3 UTP4 VAMP2 VARS2 VASP VGF VKORC1L1
VSIG2 VWA1 WDR11 WDR24 WDR86 WIPI2 WIZ WNT10A WNT2B WNT3A WNT7B WNT9B WWC2 WWTR1 XAB2 XKR5 XPO7 YIF1A YIF1B YJEFN3 YWHAZ ZBED1 ZBTB25 ZBTB4 ZBTB7A
ZBTB9 ZDHHC8 ZDHHC9 ZFAT ZFP41 ZFR2 ZGLP1 ZNF200 ZNF318 ZNF319 ZNF34 ZNF48 ZNF503 ZNF581 ZNF583 ZNF593 ZNF605 ZNF611 ZNF630 ZNF74 ZNF843 ZNF853 ZNF860 ZNHIT1

Gene list: CACYBP (human)
